Conus zonatus: curated Gene Ontology annotations
Source: UniProt-GOA
Evidence codes: EXP inferred from experiment

extracellular region (cellular component, GO:0005576)
- P0DUC4 (Contryphan Zo747/Zo763): located in, EXP PMID:28400262
- P0DQM9 (Conotoxin Czon1107): located in, EXP PMID:32234761
